Organism: Schizosaccharomyces pombe
Source: Gene Ontology annotations
Aspect: molecular function
Evidence codes: IEA electronic annotation; IPI physical interaction

Genes annotated directly (1):
- mcs4: enables, IPI with mpr1 (happens during cellular response to oxidative stress) PMID:17559414; IEA

GO term: phosphorelay response regulator activity
Responds to a phosphorelay sensor to initiate a change in cell state or activity. The activity of the response regulator is regulated by transfer of a phosphate from a histidine residue in the sensor, to an aspartate residue in the response regulator. Many but not all response regulators act as transcriptional regulators to elicit a response.
Identifier: GO:0000156
Parent terms: is a molecular transducer activity
